Organism: Homo sapiens
Source: Harmonizome dataset LOCATE Curated Protein Localization Annotations
Set type: cellular component
Association: protein-cellular component associations from low-throughput or high-throughput protein localization assays
Measurement: association by data aggregation

Genes (30):
RAB31, ZDHHC3, B4GALT2, ST3GAL3, TMED10, B4GALT3, ST6GAL1, HS6ST1, ST3GAL1, RAB33B, FUT7, FUT1, B4GALT6, GALNT3, ATL1, ABO, FKTN, GLG1, NAGPA, TNFRSF17, ST3GAL5, MGAT1, B4GALT4, B4GALNT2, FUT9,
B4GALT1, TP53, B4GALT7, B3GALT6, ST3GAL2

Set: organelle subcompartment
A compartment that consists of a lumen and an enclosing membrane, and is part of an organelle. (Gene Ontology, GO_0031984)
Link: http://locate.imb.uq.edu.au/searchpages/HumanGO:0031984.shtml
